Organism: Homo sapiens
Source: DisGeNET, all sources
Class: Finding

Score 0.1 to 0.3 (36):
CDKN1A NTS ACTA2 AQP2 AVPR2 CFTR CYP11A1 CYP11B1 CYP11B2 ELN FBN1 FOXE3 FSHR GCK HSD3B2 INS PDX1 KCNJ11 LOX SMAD3 MAT2A MYH11 MYLK MYO5B PLAGL1
PRKG1 STAT3 STX3 ABCC8 TGFB2 TGFB3 TGFBR1 TGFBR2 MFAP5 HYMAI ZFP57

Score below 0.1, mostly text-mined (1):
MMP2

Disease: Hypovolemia
UMLS: C0546884
